# sodium channel complex

Organism: Homo sapiens
Source: Harmonizome dataset COMPARTMENTS Text-mining Protein Localization Evidence Scores
Set type: cellular component
Association: protein-cellular component associations from automated text-mining of biomedical literature
Measurement: association by text-mining

An ion channel complex through which sodium ions pass. (Gene Ontology, GO_0034706)

Genes (17):
PKP2 SCN4A GLDN ANK3 SCNN1A RHAG SCN3A DAG1 FGF14 ST8SIA2 LAMA2 SCN8A GJA1 LAMB2 FGF1 ANK1 DMD
